Organism: Mus musculus
Source: Mouse Genome Informatics, Mammalian Phenotype annotations of single-gene genotypes

Genes whose perturbation gives this phenotype (19):
- Clec11a (C-type lectin domain family 11, member a): Clec11a<em1Sjm>/Clec11a<em1Sjm> PMID:27976999
- Col1a1 (collagen, type I, alpha 1): Col1a1<em1Nju>/Col1a1<+> PMID:31369917
- Csf1 (colony stimulating factor 1 (macrophage)): Csf1<tm1.2Sabw>/Csf1<tm1.2Sabw> PMID:21958845
- Evc2 (EvC ciliary complex subunit 2): Evc2<tm1.1Vlrp>/Evc2<tm1.1Vlrp> PMID:23026747
- Fzd9 (frizzled class receptor 9): Fzd9<tm1Uta>/Fzd9<tm1Uta> PMID:21402791
- Gas5 (growth arrest specific 5): Gas5<em1Gpt>/Gas5<+> PMID:33006314
- Gnptab (N-acetylglucosamine-1-phosphate transferase, alpha and beta subunits): Gnptab<tm1Kkol>/Gnptab<tm1Kkol> PMID:24127423
- Ifitm5 (interferon induced transmembrane protein 5): Ifitm5<em1Pmof>/Ifitm5<+> PMID:29174564
- Ifngr1 (interferon gamma receptor 1): Ifngr1<tm1Agt>/Ifngr1<tm1Agt> PMID:21308779
- Il11 (interleukin 11): Il11<tm1Moto>/Il11<tm1Moto> PMID:36424386
- Irs1 (insulin receptor substrate 1): Irs1<Sml>/Irs1<Sml> PMID:20032200
- Mmp14 (matrix metallopeptidase 14 (membrane-inserted)): Mmp14<tm1Hbh>/Mmp14<tm1Hbh> PMID:23685250
- Ppard (peroxisome proliferator activator receptor delta): Ppard<tm1Dsvg>/Ppard<tm1Dsvg> PMID:25279796
- Runx2 (runt related transcription factor 2): Runx2<tm1Hkiy>/Runx2<tm1Hkiy> PMID:25244033; Runx2<tm1Hkiy>/Runx2<+> PMID:25244033
- Satb2 (special AT-rich sequence binding protein 2): Satb2<tm1Rug>/Satb2<tm1Rug> PMID:16751105
- Sbno2 (strawberry notch 2): Sbno2<tm1.1Aki>/Sbno2<tm1.1Aki> PMID:23980096
- Suco (SUN domain containing ossification factor): Suco<Gt(KST050)Byg>/Suco<Gt(KST050)Byg> PMID:20440000
- Tmem119 (transmembrane protein 119): Tmem119<tm1Tfur>/Tmem119<tm1Tfur> PMID:22416756
- Zbtb40 (zinc finger and BTB domain containing 40): Zbtb40<em1Clab>/Zbtb40<em1Clab> PMID:32497039

Further genes annotated to more specific terms (1):
- Dmp1 (dentin matrix protein 1)

Phenotype: impaired osteoblast differentiation
reduced ability or inability to produce skeletogenic cells that secrete osteoid, are capable of producing mineralized (hydroxyapatite) matrix, are located adjacent to or within osteoid tissue, and arise from the transformation of a preosteoblast cell
Identifier: MP:0011711
Parent terms: is a abnormal osteoblast differentiation
Child terms with annotated genes: arrested osteoblast differentiation (1)
